Organism: Homo sapiens
Source: KEA3, STRING.bind library
Content: physical partners from STRING

Interacting proteins (26):
- CAB39 (calcium binding protein 39)
- CAB39L (calcium binding protein 39 like)
- CAMKK1 (calcium/calmodulin dependent protein kinase kinase 1)
- CAMKK2 (calcium/calmodulin dependent protein kinase kinase 2)
- FLT3 (fms related receptor tyrosine kinase 3)
- MAP3K5 (mitogen-activated protein kinase kinase kinase 5)
- MAX (MYC associated transcriptional regulator X)
- MYB (MYB proto-oncogene, transcription factor)
- MYC (MYC proto-oncogene, bHLH transcription factor)
- OXSR1 (oxidative stress responsive kinase 1)
- PIM2 (Pim-2 proto-oncogene, serine/threonine kinase)
- PRKAB1 (protein kinase AMP-activated non-catalytic subunit beta 1)
- PRKAB2 (protein kinase AMP-activated non-catalytic subunit beta 2)
- PRKAG1 (protein kinase AMP-activated non-catalytic subunit gamma 1)
- PRKAG2 (protein kinase AMP-activated non-catalytic subunit gamma 2)
- PRKAG3 (protein kinase AMP-activated non-catalytic subunit gamma 3)
- RPS19 (ribosomal protein S19)
- SLC2A10 (solute carrier family 2 member 10)
- SLC2A12 (solute carrier family 2 member 12)
- SLC2A13 (solute carrier family 2 member 13)
- SLC2A6 (solute carrier family 2 member 6)
- SLC2A8 (solute carrier family 2 member 8)
- SND1 (staphylococcal nuclease and tudor domain containing 1)
- STK39 (serine/threonine kinase 39)
- STRADA (STE20 related adaptor alpha)
- STRADB (STE20 related adaptor beta)

Kinase: PIM1 (Pim-1 proto-oncogene, serine/threonine kinase)
